Phenotype: Strabismus
Organism: Homo sapiens
Source: Human Phenotype Ontology gene annotations (part 4 of 4)
A misalignment of the eyes so that the visual axes deviate from bifoveal fixation. The classification of strabismus may be based on a number of features including the relative position of the eyes, whether the deviation is latent or manifest, intermittent or constant, concomitant or otherwise and according to the age of onset and the relevance of any associated refractive error.
Identifier: HP:0000486
Synonyms: Cross-eyed; Squint; Squint eyes
Parent terms: is a Abnormal conjugate eye movement
Child terms with annotated genes: Monocular strabismus (1); Esodeviation (254); Exodeviation (154); Incomitant strabismus (29); Hyperdeviation (4); Hypodeviation (3); Heterophoria (13); Heterotropia (304)

Genes with this phenotype in their diseases, continued:
- SAMD9L (sterile alpha motif domain containing 9 like): spinocerebellar ataxia 49 (OMIM:619806, 2/9)
- SARDH: Sarcosinemia (ORPHA:3129, occasional)
- SATB2: SATB2-associated syndrome due to a pathogenic variant (ORPHA:576283, occasional); 2q32q33 deletion syndrome (ORPHA:251019, occasional)
- SBF1: Charcot-Marie-Tooth disease type 4B3 (OMIM:615284, occasional)
- SCAPER: Bardet-Biedl syndrome (ORPHA:110, occasional)
- SCLT1: Bardet-Biedl syndrome (ORPHA:110, occasional)
- SCN1B: Early infantile developmental and epileptic encephalopathy (ORPHA:1934, very rare)
- SCN2A (sodium voltage-gated channel alpha subunit 2): Early infantile developmental and epileptic encephalopathy (ORPHA:1934, very rare)
- SCN4A: paramyotonia congenita of Von Eulenburg (OMIM:168300, 1/1); Myotonia fluctuans (ORPHA:99734, very rare)
- SCN8A: cognitive impairment with or without cerebellar ataxia (OMIM:614306, 1/1)
- SCNM1: orofaciodigital syndrome 19 (OMIM:620107, 2/4)
- SCO2: cardioencephalomyopathy, fatal infantile, due to cytochrome c oxidase deficiency 1 (OMIM:604377, 4/4)
- SCUBE3: short stature, facial dysmorphism, and skeletal anomalies with or without cardiac anomalies 2 (OMIM:619184, 1/15)
- SDCCAG8: Bardet-Biedl syndrome (ORPHA:110, occasional)
- SEC24C: 22q11.2 deletion syndrome (ORPHA:567, occasional)
- SEMA3E (semaphorin 3E): CHARGE syndrome (ORPHA:138, frequent)
- SET: intellectual developmental disorder, autosomal dominant 58 (OMIM:618106, 1/5)
- SETBP1: intellectual developmental disorder, autosomal dominant 29 (OMIM:616078, 4/29)
- SETD5: intellectual disability-facial dysmorphism syndrome due to SETD5 haploinsufficiency (OMIM:615761, 1/7)
- SETX: Spinocerebellar ataxia with axonal neuropathy type 2 (ORPHA:64753, occasional); spinocerebellar ataxia, autosomal recessive, with axonal neuropathy 2 (OMIM:606002, 30%)
- SF3B2: craniofacial microsomia 1 (OMIM:164210, 2/8)
- SF3B4: Nager acrofacial dysostosis (OMIM:154400, 1/1)
- SGPL1: nephrotic syndrome 14 (OMIM:617575)
- SGSM3: autosomal recessive intellectual developmental disorder 84 (OMIM:620401, 1/13)
- SH3TC2: Charcot-Marie-Tooth disease type 4C (ORPHA:99949, occasional)
- SHANK3: Phelan-McDermid syndrome (OMIM:606232, frequent)
- SHH: Microform holoprosencephaly (ORPHA:280200, occasional)
- SHMT2: neurodevelopmental disorder with cardiomyopathy, spasticity, and brain abnormalities (OMIM:619121, 2/5)
- SHOC2: Noonan syndrome-like disorder with loose anagen hair 1 (OMIM:607721, 15/30)
- SHROOM4: X-linked intellectual disability, Stocco Dos Santos type (ORPHA:85288, frequent)
- SIAH1: Buratti-Harel syndrome (OMIM:619314, 1/5)
- SIK1: Early infantile developmental and epileptic encephalopathy (ORPHA:1934, very rare)
- SIL1: Marinesco-Sjögren syndrome (ORPHA:559, very frequent); Marinesco-Sjogren syndrome (OMIM:248800, 24/27)
- SIM1: 6q16 microdeletion syndrome (ORPHA:171829, frequent); SIM1-related Prader-Willi-like syndrome (ORPHA:398079, frequent)
- SIN3A: chromosome 15q24 deletion syndrome (OMIM:613406, 1/1); 15q24 microdeletion syndrome (ORPHA:94065, occasional)
- SIX3: Microform holoprosencephaly (ORPHA:280200, occasional)
- SIX6: Isolated complete colobomatous microphthalmia (ORPHA:35612, very frequent)
- SKI: 1p36 deletion syndrome (ORPHA:1606, frequent); Shprintzen-Goldberg syndrome (ORPHA:2462, frequent); Shprintzen-Goldberg syndrome (OMIM:182212, 17/37)
- SKOR2: Valence-Farazi cerebellar ataxia syndrome (OMIM:621386, 6/9)
- SLC12A6: Corpus callosum agenesis-neuronopathy syndrome (ORPHA:1496, occasional)
- SLC13A1: hyposulfatemia with skeletal dysplasia (OMIM:621654, 1/1)
- SLC25A22: Early infantile developmental and epileptic encephalopathy (ORPHA:1934, very rare)
- SLC25A24: Progeroid syndrome, Petty type (ORPHA:2963, very frequent)
- SLC25A4 (solute carrier family 25 member 4): Congenital cataract-hypertrophic cardiomyopathy-mitochondrial myopathy syndrome (ORPHA:1369, very frequent)
- SLC25A46: Pontocerebellar hypoplasia type 1 (ORPHA:2254, occasional)
- SLC2A1: Classic glucose transporter type 1 deficiency syndrome (ORPHA:71277, occasional)
- SLC2A10: Arterial tortuosity syndrome (ORPHA:3342, occasional)
- SLC30A9: psychomotor regression-oculomotor apraxia-movement disorder-nephropathy syndrome (OMIM:617595, 3/3)
- SLC32A1: Early infantile developmental and epileptic encephalopathy (ORPHA:1934, very rare)
- SLC35A2: SLC35A2-CDG (ORPHA:356961, occasional)
- SLC37A4: congenital disorder of glycosylation, type IIw (OMIM:619525, 1/1)
- SLC38A8: foveal hypoplasia - optic nerve decussation defect - anterior segment dysgenesis syndrome (OMIM:609218, 6/9)
- SLC39A8: SLC39A8-CDG (ORPHA:468699, frequent); SLC39A8-CDG (OMIM:616721, 7/8)
- SLC44A1: neurodegeneration, childhood-onset, with ataxia, tremor, optic atrophy, and cognitive decline (OMIM:618868, 3/5)
- SLC6A19: Hartnup disease (ORPHA:2116, frequent)
- SLC9A6: Christianson syndrome (ORPHA:85278, very frequent); Christianson syndrome (OMIM:300243, 11/11)
- SLC9A7: intellectual developmental disorder, X-linked 108 (OMIM:301024, 1/5)
- SLX4: Fanconi anemia (ORPHA:84, occasional)
- SMAD4: Myhre syndrome (OMIM:139210, 3/11)
- SMARCA4: Coffin-Siris syndrome (ORPHA:1465, frequent)
- SMARCB1: Coffin-Siris syndrome (ORPHA:1465, frequent)
- SMARCC2: Coffin-Siris syndrome (ORPHA:1465, frequent)
- SMARCD1: Coffin-Siris syndrome (ORPHA:1465, frequent)
- SMARCE1: Coffin-Siris syndrome (ORPHA:1465, frequent)
- SMC1A: Cornelia de Lange syndrome (ORPHA:199, occasional)
- SMC3: Cornelia de Lange syndrome (ORPHA:199, occasional)
- SMG8: Alzahrani-Kuwahara syndrome (OMIM:619268, 2/8)
- SMG9: NEURODEVELOPMENTAL DISORDER WITH INTENTION TREMOR, PYRAMIDAL SIGNS, DYSPRAXIA, AND OCULAR ANOMALIES (OMIM:619995, 4/5)
- SNHG14: Prader-Willi syndrome (OMIM:176270)
- SNIP1: psychomotor retardation, epilepsy, and craniofacial dysmorphism (OMIM:614501)
- SNORD115-1: Prader-Willi syndrome (OMIM:176270)
- SNORD116-1: Prader-Willi syndrome (OMIM:176270)
- SNRPN: Prader-Willi syndrome due to maternal uniparental disomy of chromosome 15 (ORPHA:98754, frequent); Prader-Willi syndrome due to paternal deletion of 15q11q13 type 2 (ORPHA:177904, frequent); Prader-Willi syndrome due to paternal deletion of 15q11q13 type 1 (ORPHA:177901, frequent); 1 more
- SOBP (sine oculis binding protein homolog): impaired intellectual development, anterior maxillary protrusion, and strabismus (OMIM:613671, 6/7)
- SON: ZTTK syndrome (ORPHA:500150, frequent); ZTTK syndrome (OMIM:617140, 11/20)
- SOS1: Noonan syndrome (ORPHA:648, frequent)
- SOS2: Noonan syndrome (ORPHA:648, frequent)
- SOX11: Coffin-Siris syndrome (ORPHA:1465, frequent)
- SOX2: Isolated complete colobomatous microphthalmia (ORPHA:35612, very frequent); Septo-optic dysplasia spectrum (ORPHA:3157, frequent)
- SOX3 (SRY-box transcription factor 3): Septo-optic dysplasia spectrum (ORPHA:3157, frequent)
- SOX4: Coffin-Siris syndrome (ORPHA:1465, frequent)
- SOX5: Developmental and speech delay due to SOX5 deficiency (ORPHA:313892, frequent); Lamb-Shaffer syndrome (OMIM:616803)
- SPECC1L: SPECC1L-related hypertelorism syndrome (ORPHA:1519, occasional)
- SPEN: 1p36 deletion syndrome (ORPHA:1606, frequent)
- SPG11: Autosomal recessive spastic paraplegia type 11 (ORPHA:2822, occasional)
- SPOP: Nabais Sa-de Vries Syndrome, Type 2 (OMIM:618829, 1/5)
- SPRED2: Noonan syndrome (ORPHA:648, frequent)
- SPTAN1: DEVELOPMENTAL DELAY WITH OR WITHOUT EPILEPSY (OMIM:620540, 3/16)
- SPTBN1: developmental delay, impaired speech, and behavioral abnormalities (OMIM:619475, 1/29)
- SPTBN2: spinocerebellar ataxia type 5 (OMIM:600224, 1/1); Spectrin-associated autosomal recessive cerebellar ataxia (ORPHA:352403, occasional)
- SRCAP: developmental delay, hypotonia, musculoskeletal defects, and behavioral abnormalities (OMIM:619595, 3/30); Floating-Harbor syndrome (ORPHA:2044, frequent); Floating-Harbor syndrome (OMIM:136140, 1/13)
- SREBF1: IFAP syndrome 2 (OMIM:619016, 4/12)
- SRPK3: intellectual developmental disorder, X-linked 114 (OMIM:301134, 1/6)
- SRRM2: intellectual developmental disorder, autosomal dominant 72 (OMIM:620439, 4/22)
- SSR4: SSR4-CDG (ORPHA:370927, very frequent); SSR4-congenital disorder of glycosylation (OMIM:300934, 7/9)
- STAG1: STAG1-related intellectual disability-facial dysmorphism-gastroesophageal reflux syndrome (ORPHA:502434, occasional)
- STRADA: polyhydramnios, megalencephaly, and symptomatic epilepsy (OMIM:611087)
- STT3A: congenital disorder of glycosylation, type Iw, autosomal dominant (OMIM:619714, 2/14)
- STX1A: Williams syndrome (ORPHA:904, frequent)
- STXBP1: 9q33.3q34.11 microdeletion syndrome (ORPHA:495818, frequent)
- SUCLA2: mitochondrial DNA depletion syndrome, encephalomyopathic form with methylmalonic aciduria (OMIM:612073)
- SUCLG1: Fatal infantile lactic acidosis with methylmalonic aciduria (ORPHA:17, occasional)
- SUFU (SUFU negative regulator of hedgehog signaling): Gorlin syndrome (ORPHA:377, occasional); Microform holoprosencephaly (ORPHA:280200, occasional); Isolated Joubert syndrome (ORPHA:475, occasional)
- SUPT16H: neurodevelopmental disorder with dysmorphic facies and thin corpus callosum (OMIM:619480, 1/5)
- SYNE1: Autosomal recessive myogenic arthrogryposis multiplex congenita (ORPHA:319332, occasional); Autosomal recessive ataxia, Beauce type (ORPHA:88644, occasional); autosomal recessive ataxia, Beauce type (OMIM:610743); 1 more
- SYNGAP1: intellectual developmental disorder, autosomal dominant 5 (OMIM:612621, 1/3)
- SYT1 (synaptotagmin 1): infantile hypotonia-oculomotor anomalies-hyperkinetic movements-developmental delay syndrome (OMIM:618218, 2/11); Infantile hypotonia-oculomotor anomalies-hyperkinetic movements-developmental delay syndrome (ORPHA:522077, frequent)
- TAF1: intellectual developmental disorder, X-linked, syndromic 33 (OMIM:300966, 8/12); X-linked intellectual disability-global development delay-facial dysmorphism-sacral caudal remnant syndrome (ORPHA:480907, frequent)
- TAOK1: developmental delay with or without intellectual impairment or behavioral abnormalities (OMIM:619575, 4/20)
- TARS1: Trichothiodystrophy (ORPHA:33364, occasional)
- TASP1: Suleiman-El-Hattab syndrome (OMIM:618950, 1/4)
- TBC1D23: pontocerebellar hypoplasia, type 11 (OMIM:617695, 2/6)
- TBC1D24: DOORS syndrome (ORPHA:79500, very rare)
- TBC1D32: Alsahan-Harris syndrome (OMIM:621307, 2/8); orofaciodigital syndrome IX (OMIM:258865)
- TBC1D7: macrocephaly/megalencephaly syndrome, autosomal recessive (OMIM:248000, 1/2)
- TBCB: neurodevelopmental disorder with behavioral abnormalities and childhood-onset spastic paraplegia (OMIM:621382, 1/1)
- TBCD: early-onset progressive diffuse brain atrophy-microcephaly-muscle weakness-optic atrophy syndrome (OMIM:617193, 1/7)
- TBCK: hypotonia, infantile, with psychomotor retardation and characteristic facies 3 (OMIM:616900, 7/11); TBCK-related encephalopathy-severe hypotonia-craniofacial dysmorphism syndrome (ORPHA:488632, very rare)
- TBL1XR1: Pierpont syndrome (OMIM:602342, occasional); Pierpont syndrome (ORPHA:487825, frequent)
- TBL2: Williams syndrome (ORPHA:904, frequent)
- TBX1: 22q11.2 deletion syndrome (ORPHA:567, occasional)
- TBX15: Pelviscapular dysplasia (ORPHA:93333, frequent)
- TBX4: 17q23.1q23.2 microdeletion syndrome (ORPHA:261279, occasional)
- TCEAL1: neurodevelopmental disorder with gait disturbance, dysmorphic facies, and behavioral abnormalities, X-linked (OMIM:301094, 4/7)
- TCF12: TCF12-related craniosynostosis (OMIM:615314, 11/72)
- TCF20: developmental delay with variable intellectual impairment and behavioral abnormalities (OMIM:618430)
- TCF4: Pitt-Hopkins syndrome (OMIM:610954, 6/10); Pitt-Hopkins syndrome (ORPHA:2896, frequent)
- TCOF1: Treacher Collins syndrome 1 (OMIM:154500); Treacher-Collins syndrome (ORPHA:861, frequent)
- TCTN1: Isolated Joubert syndrome (ORPHA:475, occasional)
- TCTN2: Isolated Joubert syndrome (ORPHA:475, occasional)
- TCTN3: Isolated Joubert syndrome (ORPHA:475, occasional)
- TDO2: familial hypertryptophanemia (OMIM:600627)
- TEFM (transcription elongation factor, mitochondrial): combined oxidative phosphorylation deficiency 58 (OMIM:620451, 2/5)
- TET3: Beck-Fahrner syndrome (OMIM:618798, 1/10)
- TFAP2A: Branchio-oculo-facial syndrome (ORPHA:1297, occasional); branchiooculofacial syndrome (OMIM:113620)
- TFAP2B: Char syndrome (OMIM:169100); Char syndrome (ORPHA:46627, occasional)
- TFE3: intellectual developmental disorder, X-linked, syndromic, with pigmentary mosaicism and coarse facies (OMIM:301066, 3/7)
- TGFBI: Reis-Bucklers corneal dystrophy (OMIM:608470); granular corneal dystrophy type I (OMIM:121900)
- TGFBR1: Loeys-Dietz syndrome 1 (OMIM:609192, 1/1)
- TGIF1: Microform holoprosencephaly (ORPHA:280200, occasional)
- THG1L (tRNA-histidine guanylyltransferase 1 like): spinocerebellar ataxia, autosomal recessive 28 (OMIM:618800, 1/3)
- THOC2: intellectual developmental disorder, X-linked, syndromic, Kumar type (OMIM:300957, 4/38); X-linked intellectual disability-short stature-overweight syndrome (ORPHA:457240, occasional)
- TIMM50: 3-methylglutaconic aciduria type 9 (OMIM:617698, 1/1)
- TIMMDC1: Isolated complex I deficiency (ORPHA:2609, very frequent)
- TKFC: Congenital cataract-hypertrophic cardiomyopathy-mitochondrial myopathy syndrome (ORPHA:1369, very frequent)
- TKT: transketolase deficiency (OMIM:617044, 1/5)
- TLK2 (tousled like kinase 2): intellectual developmental disorder, autosomal dominant 57 (OMIM:618050, 1/2)
- TM2D3: neurocardiorenal malformation syndrome (OMIM:621379, 2/4)
- TMCO1: craniofacial dysmorphism, skeletal anomalies, and impaired intellectual development 1 (OMIM:213980, 5/11); Cerebrofaciothoracic dysplasia (ORPHA:1394, frequent)
- TMEM126A: autosomal recessive optic atrophy, OPA7 type (OMIM:612989, occasional)
- TMEM126B: Isolated complex I deficiency (ORPHA:2609, very frequent)
- TMEM138: Joubert syndrome with oculorenal defect (ORPHA:2318, occasional)
- TMEM216: Joubert syndrome with oculorenal defect (ORPHA:2318, occasional); retinitis pigmentosa 98 (OMIM:620996, 3/3)
- TMEM218: Isolated Joubert syndrome (ORPHA:475, occasional)
- TMEM222: neurodevelopmental disorder with motor and speech delay and behavioral abnormalities (OMIM:619470, 3/17)
- TMEM231: Joubert syndrome with oculorenal defect (ORPHA:2318, occasional)
- TMEM237: Joubert syndrome with renal defect (ORPHA:220497, occasional); Joubert syndrome with oculorenal defect (ORPHA:2318, occasional); Isolated Joubert syndrome (ORPHA:475, occasional); 1 more
- TMEM240: spinocerebellar ataxia type 21 (OMIM:607454, 1/5)
- TMEM270: Williams syndrome (ORPHA:904, frequent)
- TMEM53 (transmembrane protein 53): craniotubular dysplasia, Ikegawa type (OMIM:619727, 1/5)
- TMEM63C: spastic paraplegia 87, autosomal recessive (OMIM:619966, 1/7)
- TMEM67: Joubert syndrome with hepatic defect (ORPHA:1454, occasional); Isolated Joubert syndrome (ORPHA:475, occasional); nephronophthisis 11 (OMIM:613550, 1/7)
- TMEM94 (transmembrane protein 94): intellectual developmental disorder with cardiac defects and dysmorphic facies (OMIM:618316, 2/9)
- TMEM98: Isolated complete colobomatous microphthalmia (ORPHA:35612, very frequent)
- TNPO2: intellectual developmental disorder with hypotonia, impaired speech, and dysmorphic facies (OMIM:619556, 7/15)
- TOGARAM1: Isolated Joubert syndrome (ORPHA:475, occasional)
- TOR1A: arthrogryposis multiplex congenita 5 (OMIM:618947, 4/4)
- TRAF7: cardiac, facial, and digital anomalies with developmental delay (OMIM:618164, 10/42)
- TRAPPC11 (trafficking protein particle complex subunit 11): autosomal recessive limb-girdle muscular dystrophy type R18 (OMIM:615356); Intellectual disability-hyperkinetic movement-truncal ataxia syndrome (ORPHA:369847, occasional)
- TRAPPC6B: neurodevelopmental disorder with microcephaly, epilepsy, and brain atrophy (OMIM:617862, 4/6)
- TREX1: Aicardi-Goutieres syndrome 1 (OMIM:225750)
- TRIM32: Bardet-Biedl syndrome (ORPHA:110, occasional)
- TRIM37: mulibrey nanism (OMIM:253250, 6/42)
- TRIM44: Isolated aniridia (ORPHA:250923, frequent)
- TRIM8: Early infantile developmental and epileptic encephalopathy (ORPHA:1934, very rare)
- TRIO: Micrognathia-recurrent infections-behavioral abnormalities-mild intellectual disability syndrome (ORPHA:476126, occasional)
- TRIP11: Odontochondrodysplasia (ORPHA:166272, occasional)
- TRIP12: Clark-Baraitser syndrome (OMIM:617752)
- TRPM1: congenital stationary night blindness 1C (OMIM:613216, 2/5)
- TRPM3: neurodevelopmental disorder with hypotonia, dysmorphic facies, and skeletal anomalies, with or without seizures (OMIM:620224, 3/8)
- TSEN15: pontocerebellar hypoplasia, type 2F (OMIM:617026, 1/4)
- TSR2: Diamond-Blackfan anemia (ORPHA:124, very rare)
- TTC8: Bardet-Biedl syndrome (ORPHA:110, occasional)
- TTI1: neurodevelopmental disorder with microcephaly and movement abnormalities (OMIM:620445, 6/11)
- TTI2: Severe intellectual disability-short stature-behavioral abnormalities-facial dysmorphism syndrome (ORPHA:391307, occasional); intellectual developmental disorder, autosomal recessive 39 (OMIM:615541)
- TUBA1A: Tubulinopathy-associated dysgyria (ORPHA:467166, frequent); Congenital fibrosis of extraocular muscles (ORPHA:45358, very frequent); Lissencephaly due to TUBA1A mutation (ORPHA:171680, frequent)
- TUBB2B: Tubulinopathy-associated dysgyria (ORPHA:467166, frequent); Congenital fibrosis of extraocular muscles (ORPHA:45358, very frequent); Dysequilibrium syndrome (ORPHA:1766, frequent); 1 more
- TUBB3: Tubulinopathy-associated dysgyria (ORPHA:467166, frequent); Congenital fibrosis of extraocular muscles (ORPHA:45358, very frequent); complex cortical dysplasia with other brain malformations 1 (OMIM:614039, 9/9); 1 more
- TUBGCP4: Autosomal recessive chorioretinopathy-microcephaly syndrome (ORPHA:2518, frequent)
- TUBGCP6: Autosomal recessive chorioretinopathy-microcephaly syndrome (ORPHA:2518, frequent)
- TWIST1: Saethre-Chotzen syndrome (ORPHA:794, frequent); Robinow-Sorauf syndrome (OMIM:180750); Saethre-Chotzen syndrome (OMIM:101400)
- TWIST2: Focal facial dermal dysplasia type III (ORPHA:1807, occasional)
- TYR: oculocutaneous albinism type 1A (OMIM:203100); Oculocutaneous albinism type 1B (ORPHA:79434, very frequent)
- TYRP1: Oculocutaneous albinism type 3 (ORPHA:79433, occasional); oculocutaneous albinism type 3 (OMIM:203290)
- UBA2: ACCES syndrome (OMIM:619959, 2/2)
- UBE2A: X-linked intellectual disability, Nascimento type (ORPHA:163956, occasional)
- UBE2T: Fanconi anemia (ORPHA:84, occasional)
- UBE3A: Angelman syndrome due to maternal 15q11q13 deletion (ORPHA:98794, frequent); Angelman syndrome due to a point mutation (ORPHA:411511, occasional); Angelman syndrome (OMIM:105830)
- UBE3B: Oculocerebrofacial syndrome, Kaufman type (ORPHA:2707, frequent); oculocerebrofacial syndrome, Kaufman type (OMIM:244450)
- UBE4B: 1p36 deletion syndrome (ORPHA:1606, frequent)
- UBR1 (ubiquitin protein ligase E3 component n-recognin 1): Johanson-Blizzard syndrome (OMIM:243800)
- UFD1: 22q11.2 deletion syndrome (ORPHA:567, occasional)
- UGGT1: Congenital disorder of glycosylation, type IICC (OMIM:621381, 1/1)
- UNC13A (unc-13 homolog A): neurodevelopmental disorder with hypotonia, epilepsy, and absent speech (OMIM:621455, 2/2)
- USP7: Hao-Fountain syndrome due to USP7 mutation (OMIM:616863); Hao-Fountain syndrome due to 16p13.2 microdeletion (ORPHA:500055, occasional)
- USP9X: intellectual developmental disorder, X-linked 99, syndromic, female-restricted (OMIM:300968); X-linked female restricted facial dysmorphism-short stature-choanal atresia-intellectual disability (ORPHA:480880, occasional)
- VAMP1 (vesicle associated membrane protein 1): myasthenic syndrome, congenital, 25, presynaptic (OMIM:618323)
- VLDLR: cerebellar ataxia, impaired intellectual development, and dysequilibrium syndrome 1 (OMIM:224050, 4/4); Dysequilibrium syndrome (ORPHA:1766, frequent)
- VPS13B: Cohen syndrome (ORPHA:193, occasional)
- VPS37D: Williams syndrome (ORPHA:904, frequent)
- VPS51: pontocerebellar hypoplasia, type 13 (OMIM:618606, 3/3)
- VPS53: pontocerebellar hypoplasia type 2E (OMIM:615851, 2/2)
- VRK1: Pontocerebellar hypoplasia type 1 (ORPHA:2254, occasional)
- WAC: Facial dysmorphism-developmental delay-behavioral abnormalities syndrome due to WAC point mutation (ORPHA:466950, frequent); Facial dysmorphism-developmental delay-behavioral abnormalities syndrome due to 10p11.21p12.31 microdeletion (ORPHA:284169, frequent); DeSanto-Shinawi syndrome due to WAC point mutation (OMIM:616708)
- WARS2: neurodevelopmental disorder, mitochondrial, with abnormal movements and lactic acidosis, with or without seizures (OMIM:617710)
- WASF1: neurodevelopmental disorder with absent language and variable seizures (OMIM:618707, 4/5)
- WASHC4: intellectual developmental disorder, autosomal recessive 43 (OMIM:615817, 1/2)
- WBP4: NEURODEVELOPMENTAL DISORDER WITH HYPOTONIA, FEEDING DIFFICULTIES, FACIAL DYSMORPHISM, AND BRAIN ABNORMALITIES (OMIM:620852, 2/6)
- WDPCP: Bardet-Biedl syndrome (ORPHA:110, occasional)
- WDR11: intellectual developmental disorder, autosomal recessive 78 (OMIM:620237, 1/6)
- WDR26: Intellectual disability-seizures-abnormal gait-facial dysmorphism syndrome (ORPHA:513456, occasional); Skraban-Deardorff syndrome (OMIM:617616, 8/14)
- WDR35: cranioectodermal dysplasia 2 (OMIM:613610, 1/2)
- WDR73: Galloway-Mowat syndrome 1 (OMIM:251300)
- WDR81: cerebellar ataxia, impaired intellectual development, and dysequilibrium syndrome 2 (OMIM:610185); Dysequilibrium syndrome (ORPHA:1766, frequent)
- WDR83OS: neurodevelopmental disorder with variable familial hypercholanemia (OMIM:621016, 3/12)
- WHCR: Wolf-Hirschhorn syndrome (OMIM:194190, frequent)
- WNK3: Prieto syndrome (OMIM:309610)
- WNT5A: Autosomal dominant Robinow syndrome (ORPHA:3107, occasional)
- WT1: aniridia 1 (OMIM:106210, 4/10)
- XPA: Xeroderma pigmentosum (ORPHA:910, frequent)
- XPC: Xeroderma pigmentosum (ORPHA:910, frequent)
- XPO1: 2p15p16.1 microdeletion syndrome (ORPHA:261349, frequent)
- XRCC2: Fanconi anemia (ORPHA:84, occasional)
- YAP1: Uveal coloboma-cleft lip and palate-intellectual disability (ORPHA:1473, occasional)
- YARS2: myopathy, lactic acidosis, and sideroblastic anemia 2 (OMIM:613561)
- YME1L1: optic atrophy 11 (OMIM:617302, 2/4)
- YY1: Gabriele-de Vries syndrome (ORPHA:506358, frequent); Gabriele de Vries syndrome (OMIM:617557, 4/10)
- ZBTB20: Primrose syndrome (OMIM:259050, 3/6)
- ZC4H2: Wieacker-Wolff syndrome (ORPHA:3454, occasional)
- ZDHHC9: intellectual developmental disorder, X-linked, syndromic, Raymond type (OMIM:300799)
- ZEB2: Mowat-Wilson syndrome (OMIM:235730, 56.8%); Mowat-Wilson syndrome due to a ZEB2 point mutation (ORPHA:261552, occasional); Mowat-Wilson syndrome due to monosomy 2q22 (ORPHA:261537, occasional)
- ZFX (zinc finger protein X-linked): intellectual developmental disorder, X-linked, syndromic 37 (OMIM:301118, 1/18)
- ZIC1: structural brain anomalies with impaired intellectual development and craniosynostosis (OMIM:618736, 5/9); craniosynostosis 6 (OMIM:616602, 5/9)
- ZIC2 (Zic family zinc finger 2): Microform holoprosencephaly (ORPHA:280200, occasional)
- ZNF292: intellectual developmental disorder, autosomal dominant 64 (OMIM:619188, 3/15)
- ZNF407: short stature, impaired intellectual development, microcephaly, hypotonia, and ocular anomalies (OMIM:619557, 2/2)
- ZNF423: Joubert syndrome with oculorenal defect (ORPHA:2318, occasional)
- ZRSR2: orofaciodigital syndrome 21 (OMIM:301132, 1/7)
- ZSWIM6: neurodevelopmental disorder with movement abnormalities, abnormal gait, and autistic features (OMIM:617865, 1/7)

Genes in whose patients this phenotype was looked for and not seen (5):
- LIM2 : cataract 19 multiple types (OMIM:615277, 0/2)
- PLA2G6 : neurodegeneration with brain iron accumulation 2A (OMIM:256600, 0/6)
- EMILIN1 (elastin microfibril interfacer 1): arterial tortuosity-bone fragility syndrome (OMIM:620908, 0/5)
- ARID2 : Coffin-Siris syndrome 6 (OMIM:617808, 0/1)
- MOCS3 (molybdenum cofactor synthesis 3): Molybdenum cofactor deficiency, type B2 (OMIM:621373, 0/1)

Further genes annotated to more specific terms (159):
PIDD1, AIMP1, MRPS2, LMBRD2, MYF5, ATRX, PUS7, SCAF4, ZNF408, FOXP2, EIF4A2, IRF2BPL, ACKR3, HADHA, EBP, CLCN6, GNB2, GRIA1, SMAD3, LRAT, PI4KA, POLA1, FAM177A1, DNMBP, COL8A2,
TRA2B, HMX1, POLG, ASNS, ANKH, PIGO, GLRB, UBR5, ZMIZ1, PIGV, MEG3, CHMP1A, ATIC, SPATA7, PYROXD1, HPS3, SLC35C1, UBAP2L, AHR, MED13, ZEB1, HPDL, BPTF, BLOC1S3, VSX1,
PPIB, DDB1, KICS2, TRIT1, PAK1, UFSP2, COL12A1, SLC17A5, SALL2, RPE65, PRKAR1B, NMNAT1, LRMDA, MECR, DPP6, CHST3, RTL1, VPS50, DDX59, PTRH2, TENM3, PRPH2, PTPMT1, ATP1A2, KAT8,
LCA5, LAGE3, CACNA1F, TGFBR2, TOPORS, EFNB1, SLC1A3, FGF10, PRR12, LMNB1, MYOD1, GALC, COL6A1, WSB2, CYB5A, MT-TL2, RAB3A, COG1, ACADSB, RRM2B, ABCC9, PIK3R1, NEDD4L, ALPK3, PIGW,
H4C11, DLK1, SEC23A, TELO2, CCNQ, RNH1, HOXA1, BCOR, NCDN, HNRNPH2, UFC1, TAF2, DHRS3, ATP1A3, SPOUT1, ALMS1, GTF3C3, ALG9, ALG2, GNA14, LYRM7, CHD8, PHGDH, NTNG2, RPL10,
FASTKD5, GALNT2, GRID2, COL4A1, MBD5, PYCR2, PGAP3, OVOL2, COG8, HMGB3, PPP1R21, NSMF, ATAD3A, RP1L1, B3GAT3, CRIPT, PIGY, NRL, PDE4D, UNC80, SLC6A8, PLPBP, EXOC8, RNASEH1, SOST,
LIM2, KCNN2, COL6A2, ADARB1, COL6A3, GRHL2, HOXB1, THAP11, PGM2L1
